# behcet syndrome

Organism: Homo sapiens
Source: Harmonizome dataset GAD Gene-Disease Associations
Set type: disease
Association: gene-disease associations curated from genetic association studies
Measurement: genetic association by data aggregation from genome-wide association and other genetic association studies

A vasculitis that is characterized by an autoimmune mediated inflammation of the blood vessels throughout the body leading to ulcerations on the mouth and sometimes the genitals, notorious for causing hypopyon uveitis. (Human Disease Ontology, DOID_13241)

Genes (97):
ACE ACSBG1 APOE ATP6V1G2 C6orf15 CCDC42 CCHCR1 CCR5 CDHR3 CDSN CLASP2 CPLX1 CSMD1 CTLA4 DDR1 EFCAB11 FBXL2 FCGR2A FCGR3A FCGR3B FOXP1 FXYD5 FYCO1 GPM6A GSTM1
GSTT1 HCG9 HCP5 HLA-A HLA-B HLA-C HLA-DRB1 HLA-E HLA-F ICAM1 IFNA1 IFNAR2 IL10 IL12RB2 IL18 IL1A IL1B IL1R2 IL1RN IL23R ILDR1 JARID2 KIR2DL1 KIR2DL2 KIR2DL3
KIR2DL4 KIR2DL5A KIR2DS1 KIR2DS2 KIR2DS3 KIR2DS4 KIR2DS5 KIR3DL1 KIR3DL2 KIR3DL3 KIR3DS1 KLRC1 KLRC2 LACC1 LTA MCCD1 MCF2L2 MDC1 MICA MICB MMP9 MOG MUCL3 NAT2 NFKBIA
NFKBIL1 NSMCE2 PHTF2 POU5F1 PPP1R10 PSORS1C1 PSORS1C2 SEMA3D SFTA2 SLC11A1 STAT4 SUMO4 TCF19 TLR2 TLR4 TLR9 TNF TRIM26 UBP1 VARS2 WDFY4 WWTR1
